# breast carcinoma

Organism: Homo sapiens
Source: Harmonizome dataset GWASdb SNP-Phenotype Associations
Set type: phenotype
Association: gene-phenotype associations by manual GWAS curation
Measurement: genetic association by data aggregation from genome-wide association and other genetic association studies

Tumors or cancer of the human BREAST.. A carcinoma arising from the breast, most commonly the terminal ductal-lobular unit. It is the most common malignant tumor in females. Risk factors include country of birth, family history, menstrual and reproductive history, fibrocystic disease and epithelial hyperplasia, exogenous estrogens, contraceptive agents, and ionizing radiation. The vast majority of breast carcinomas are adenocarcinomas (ductal or lobular). Breast carcinoma spreads by direct invasion, by the lymphatic route, and by the blood vessel route. The most common site of lymph node involvement is the axilla.|A carcinoma arising from the breast, most commonly the terminal ductal-lobular unit. It is the most common malignant tumor in females. Risk factors include country of birth, family history, menstrual and reproductive history, fibrocystic disease and epithelial hyperplasia, exogenous estrogens, contraceptive agents, and ionizing radiation. The vast majority of breast carcinomas are adenocarcinomas (ductal or lobular). Breast carcinoma spreads by direct invasion, by the lymphatic route, and by the blood vessel route. The most common site of lymph node involvement is the axilla.|A carcinoma that derives_from breast tissue.|Cancer of the human MAMMARY GLAND.|Tumor or cancer of the human MAMMARY GLAND.|A carcinoma that originates from breast tissue. (Experimental Factor Ontology, EFO_0000305)

Genes (471):
FGFR2, ZNF365, SLC4A7, EMBP1, ZMIZ1, CCDC170, TOX3, RAD51B, MRTFA, CDYL2, ADAM29, DIRC3, ELL, EBF1, MLLT10, FTO, ERBB4, STXBP4, PAX9, BABAM1, MDM4, ITPR1, TERT, ANKLE1, ABHD8,
LSP1, ARHGEF5, PEX14, CCDC88C, USHBP1, NR2F6, SNTG1, CACNB4, SYNPR, EMID1, LGR6, RALY, TGFBR2, DCLRE1B, STAM2, TCF7L2, CHST9, RNF146, CDKN2B-AS1, PDE4D, TET2, FMN1, ADCY2, BRCA2, OLA1,
LRMDA, COL1A1, SIAH2, DDA1, ANO8, GRIK1, TMEM132C, GNA12, ARHGAP10, FGD5, LINC00536, PCDH15, TNIP3, DCT, GRID2, PLVAP, GRID1, EHD3, CYP19A1, CLINT1, MYO9B, CDH13, PLXNC1, BCL9, PTPRD,
SLX4, FHIT, TNNT3, CLDN11, SHROOM4, BNC2, CEP83, PRKACB, ALOX5AP, RFX8, CAMKMT, DSCAM, PLCB1, PDE11A, SGCD, ROBO1, MCM8, NRG1, GRXCR1, GTPBP3, CACNA2D3, ZNF462, CTH, ABCC4, WASF2,
PLEKHA8, SOX6, ATE1, ESR1, ME3, CFTR, PIEZO2, ZNF607, SHISA9, ADGRL2, FHOD3, ADAMTS16, PLCG2, GRM7, INVS, PBX1, GJA3, NXPH1, CALCR, CD80, MALRD1, PRSS55, SLC45A1, ATP8B1, SLC51A,
APBA2, FBN1, USP10, FARP1, LOC100506172, PDE1B, CLPB, PRPF18, SMARCAD1, SLC44A5, SH2D4B, ZNF577, KAT2B, ZFAND4, NWD2, SYT6, LINC00189, CNTNAP2, BCAS3, NTN1, LPP, RELN, HCN1, DCC, SMAD6,
ABCC1, CPS1, KLHL32, TRAPPC9, APP, PTPRJ, CACNA1C, PSORS1C2, ADCY10, SLC25A21, OGFRL1, FRMD8, DIAPH3, GNG12, PCSK6, DGKB, IQSEC3, PPP2R2B, ITPR2, FRMD5, NLGN1, DPP8, MAP3K21, SUPT3H, MAN1B1,
SPMIP2, MAGI1, ARFGEF1, SHLD1, EGFR, NR3C2, AIG1, MDGA2, MAP2, RYR2, GALNT1, LOC146513, SHROOM3, SYT17, ZMYND15, TTYH1, CWC15, LOC100507195, LOC100130458, BTNL2, PRKAG2, CTNNA2, LINC00578, PRR16, TMEFF2,
FYN, ALKBH6, GALNT18, BMPR1B, CHST11, DDX60L, TPK1, NRXN3, PXDNL, RBFOX1, ADAMTSL3, ELMO1, PCDH9, ZNF385D, CYP2C8, ANKFN1, CHD9, DOCK1, NLRP9, CLIP3, RHOBTB3, SRGAP1, USP45, PAX2, SCARB1,
CACNA1E, SLX9, DEUP1, LPA, RPS6KA2, KCNJ3, AOX2P, GRIN2B, SDHAF3, NRG3, ALPK3, CADM1, LHPP, SLC9C2, FGF12, PRDM5, PTPRO, PAQR5, GPA33, PPM1E, ADARB2, AIFM2, SP100, KIF26B, GTSF1,
RNF168, FAM13A, ARMC8, MEMO1, SOX5, DCLK1, LINC00540, FRMD4A, DPH6, CIDEA, NFIA, MRPL23, FOXP1, ARHGEF10, POLR1A, TFEC, EIF3E, COL13A1, LDB2, SEZ6L, SRD5A3, C6orf89, ESRRG, ASS1, FBLN1,
NGEF, PPA2, SYK, MICAL2, NCOR2, TBC1D22A, KIF13B, MLPH, GBA3, KIAA1217, RIN3, MACROD1, LIMCH1, DOP1A, OR8A1, DLG2, USP6NL, PRKN, GNAI1, NUDT3, PITPNM3, FAM178B, DOCK5, CDH23, LOC100505776,
DGKI, TMEM222, DMD, CEP128, SERPINB11, ABCC11, HS3ST4, UMODL1, AKNAD1, LOC339862, SCHIP1, CADM2, GARIN1B, SORCS1, FAM107B, KIAA1958, DAB1, PKHD1, BTNL8, GABRB1, CDH12, AADACL3, WHRN, LIN28B, ARID1A,
ATP6V1E1, LAMA2, LUZP2, TMEM132D, ASTN2, LOC728755, NTM, UBE2W, ASPA, GLIS3, SBF2, IQCJ, ELOVL6, MAD1L1, KCNB1, INSC, LOXHD1, MARCHF1, MTHFR, SLIT3, MROH2A, RAI1, MTUS1, ADGRB3, SASH1,
ONECUT2, SLC9A9, CD38, ENTREP2, SNAP25, KMO, GALNTL6, CTIF, ITGB2, SCUBE1, FAM163A, SNCA, SGK1, LYN, CSPP1, CNTN5, NUP160, CFAP299, SLC8A1, ARHGAP15, THADA, ICAM5, SCN3A, FAT4, TOX,
CLOCK, SLIT1, SEMA3E, PARD3B, CLIC5, ERC2, LINC01621, KIF16B, FRMD6, NKAIN3, ATXN1, PDZRN3, ABCC5, MAN2B2, MICOS10-NBL1, OSBPL1A, CCDC174, IRAK3, SPTBN1, TMEM165, MACROD2, DCAF4, LRP5L, CFAP61, SAMD3,
TRMT9B, PELP1, PADI3, FGF6, ANKS1B, FAM111B, TMEM132B, IFI27L1, RPH3AL, DPF3, THSD4, ZFAT, KL, CLEC16A, FGF10, NPHS2, EEFSEC, KIF2B, NTSR1, PTCD3, UHRF1, ABAT, VWA3B, PDCL2, SPOCK1,
AGMO, TMEM175, NPAS3, CHD2, SDK1, NKAIN2, PGCKA1, PODXL, BORCS6, IKBIP, APAF1, SEC31B, SCARB2, LRRC4C, KALRN, TCP11, FGD4, GRIN3A, ABCA8, ZFYVE1, SLC2A5, TCF3, MMP16, CACHD1, CPM,
CSMD1, GPAT3, TMEM167A, PCAT1, TLL1, FLYWCH1, NBEA, HS6ST3, RBFOX3, PLA2R1, RMST, OPRD1, LRP1B, TBX19, PPARA, NDUFA10, KLF7, SRGAP3, FRYL, WWOX, RETREG1

Link: http://jjwanglab.org/gwasdb/gwasdb2/gwasdb2/go_trait/HP:0003002
